Organism: Homo sapiens
Source: ChEA3 tissue library, adipose
Content: genes co-expressed with the factor in samples of this tissue

Co-expressed genes (300):
RP11-250H24.6, RP11-777B9.4, IL4, FXYD7, RSPH4A, AFM, RP11-2H8.4, TAS2R4, APCS, TFR2, ZNF487, KIR3DL3, IGKV2-30, APOA2, KIAA2012, ST8SIA5, ITIH6, MPIG6B, MAS1, KB-1027C11.4, MUCL3, KIR3DL2, MTND6P2, DMP1, ANKRD62,
TCEAL5, OR10G3, VAX1, MROH7, PLEKHD1, KRT3, POU2AF1, GABRQ, ACSM2B, ZDHHC8BP, DPYSL5, MAST1, OR4D9, RP11-326I11.1, AKAP4, SLC22A7, MUC17, MTCO3P29, PTGES3L, AL356289.1, RP11-566K19.12, SFTPB, REXO1L1P, AGBL4, ERVW-2,
CXCR3, SSX4, SSX4B, AL354828.2, MTCO1P1, KRTAP15-1, SRRM1P3, UPB1, BNIP3P37, OR6C4, ZNF620, KNG1, CHST9, STRC, SCGB3A2, RP11-153I24.5, AC105339.1, HNRNPA3P6, MYT1L, FUT2, LRRK1, B3GALT5, NOS1, SCN2B, LMX1B,
ABHD12B, RP11-509P12.1, HHLA1, CFAP92, CALB1, GABRP, NAT16, MOBP, HYKK, KCNN1, PLEKHS1, CATSPERG, GOLGA6L6, HRG, RSPH10B2, SIGLEC29P, AP005901.1, ZNF556, RIMS2, GAB4, AHSG, KLF2P1, TARM1, RP11-231P20.2, SYTL1,
CCDC198, SLC35E3, GPR82, GOLGA6L7, KLF2P4, CYSLTR1, C9orf152, BCL2L15, C13orf42, RNF223, LBX1, MUC13, WASF5P, HHLA2, MCF2L2, OR1P1, ATXN3, CALN1, MSANTD1, LRRC57, OR2AT2P, VSIG1, USP17L23, KCNK10, CA5A,
DAND5, BCL2L14, AC009299.4, FRK, DRC2, SULT1B1, TNFRSF13B, RP11-104H15.12, MAB21L3, OR1M1, PTK6, CASP14, RP5-1000K24.2, ACBD7, TTLL2, MTCO2P18, BMS1P11, SLC19A4P, ORC4, HPX, RHBG, MTND4LP12, SH2D3A, PROM2, C4orf36,
GOLGA6L1, NCMAP, KCNJ6, ASIC4, MYCBPAP, SPANXN5, COX6B2, UTS2B, AC092933.4, SLC26A8, C10orf71, SOCS5P2, CFAP54, KPNA5, GABRB2, OPHN1, NPAP1, MTND5P21, ATP9B, KRT42P, CACNG8, GABRR3, TMEM212, PCDH11Y, FAR2P1,
ZNF793, SLC44A3-AS1, TMEM182, POU5F1, HAP1, PRR30, HMGB1P39, DOC2A, CRX, HNRNPA1P6, CFAP74, RNFT2, ANKLE1, ASTN2, RP11-526A4.1, UNC80, P2RX5-TAX1BP3, FSIP2, MIPOL1, FUT3, NADSYN1, MYOM3, CYP4A22, SVOP, NUTM1,
AC110926.4, CYP8B1, ZNF774, KCNH6, OR5B21, RP11-153M7.3, KCNA7, MUC12, CYP2G2P, STAC2, FTO, MTND6P9, RP1L1, TPM4P1, GSG1, OR6D1P, SERPINA11, FAM227A, OR11I1P, C3P1, NEDD4, HERC2P8, IDO2, ACKR2, AL023806.1,
HERC2P5, MRLN, DMBX1, PRR20C, SULT2A1, DPY19L1P1, OR2T7, RP11-240B13.2, RP4-701O16.5, CTD-2521M24.4, ADAMTSL3, ADAM29, MROH3P, RP11-144M17.1, HYDIN, ZNF519, PCSK5, NCAN, TBC1D8B, ANKRD34C, IRGM, SEPTIN14, TUBB4A, LRTOMT, AK6P2,
RP11-404K5.2, PRRG4, MTND4P30, FAM169BP, TMEM45A, GNRHR2, NIBAN3, MS4A18, RPL39L, RASEF, HELB, HAMP, NOS2P3, BLOC1S6, TDRD12, DCDC1, TRIM73, SLC27A5, XKR9, KLK3, FAM241A, C12orf76, MTND5P9, PGM5P2, RILPL2,
F2, GPC2, ANKRD18B, PACRGL, CYP4F8, RP11-814E24.1, NXF4, SLC28A2, TLX1, MTND4P10, TSPAN10, OPRD1, IGHVII-30-43, ST8SIA2, TCHHL1, MUC4, MTCYBP20, DAO, RP11-505K1.1, OR51H1, L2HGDH, SPC25, HOXB13, GGT6, OR7E94P

Transcription factor: ARX (aristaless related homeobox)
